Organism: Homo sapiens
Source: miEAA, NPInter mature

microRNAs (49):
hsa-miR-1284, hsa-miR-495-3p, hsa-miR-3174, hsa-miR-892a, hsa-miR-544a, hsa-miR-3115, hsa-miR-124-3p, hsa-miR-381-3p, hsa-miR-9-3p, hsa-miR-135a-5p, hsa-miR-514b-3p, hsa-miR-4274, hsa-miR-1193, hsa-miR-376a-5p, hsa-miR-589-3p, hsa-miR-512-3p, hsa-miR-103a-2-5p, hsa-miR-1256, hsa-miR-7-1-3p, hsa-miR-4280, hsa-miR-26a-1-3p, hsa-miR-1262, hsa-miR-1246, hsa-miR-135b-3p, hsa-miR-300,
hsa-miR-107, hsa-miR-609, hsa-miR-218-1-3p, hsa-miR-603, hsa-miR-583, hsa-miR-3130-3p, hsa-miR-1205, hsa-miR-138-2-3p, hsa-miR-606, hsa-miR-3134, hsa-miR-338-3p, hsa-miR-1265, hsa-miR-541-3p, hsa-miR-1184, hsa-miR-26a-2-3p, hsa-miR-383-5p, hsa-miR-597-5p, hsa-miR-328-3p, hsa-miR-513c-5p, hsa-miR-7-2-3p, hsa-miR-16-1-3p, hsa-miR-490-3p, hsa-miR-17-3p, hsa-miR-577

microRNA set: SMARCE1
